microglial
Homo sapiens, Harmonizome dataset GeneRIF Biological Term Annotations

Set type: biological term
Association: gene-biological term associations from literature-supported statements describing functions of genes
Measurement: association by literature curation

Genes (92):
TRPC3, MPO, PIKFYVE, IL1B, MMP3, NOX4, LRRK2, SCN5A, MMP2, TRAF3, IL16, FASLG, IFNGR2, LCN2, HTT, CSF1R, SIRPB1, TP53, CX3CL1, CXCR2, HLA-DRB1, NFKB1, CXCL8, CD274, LTF,
DOCK2, IGF1, NRG1, CAT, CX3CR1, IGF2, PRNP, ADAMTS13, MAPK14, SOX2, APP, JUN, TLR4, TGFB1, SOD1, AIMP1, TIRAP, CYBB, DUSP1, IGFBP3, ADCY4, PLAUR, RNF11, FOXO3, TNF,
CNR2, CASP8, SERPINE1, SPI1, PDCD1, P2RX7, TSPO, GPSM2, MAPT, CXCL10, AGER, IL10, BDNF, ADCY9, PHB1, IGF2R, POU5F1, SNCA, BAG3, CD14, PTGS2, MIR17, MMP1, TRPV4, GRN,
IFNG, NLRP3, IRAK4, GJD2, SMN2, TREM2, TBCB, CASP3, WNT1, IL6, NFE2L2, HSPD1, IDH1, C1QA, SLC9A1, GJA1, SIGLEC11
